PDZRN3 (Homo sapiens): relations recorded in curated interaction databases

PDZRN3 interacts with ANKRD20A1 (BioGRID) [PMID 33961781]; ANKRD20A2P (BioGRID) [PMID 33961781]; BMPR2 (HPRD) [PMID 15188402]; BRD1 (BioGRID) [PMID 31753913]; CFAP184 (BioGRID) [PMID 33961781]; CUL3 (BioGRID) [PMID 35563538]; DUSP16 (BioGRID) [PMID 33961781]; DYNLL1 (BioGRID) [PMID 33961781, 35271311]; DYNLL2 (BioGRID) [PMID 33961781, 35271311]; EFNB2 (HPRD) [PMID 15458844]; EGLN3 (IntAct/BioGRID) [PMID 26972000]; FAM13C (IntAct/BioGRID) [PMID 26186194, 28514442]; FZD4 (BioGRID) [PMID 25198863]; HOOK1 (BioGRID) [PMID 28718761]; HOOK2 (IntAct) [PMID 34882091]; HSF1 (BioGRID) [PMID 36339263]; KIF14 (BioGRID) [PMID 31586073]; KRT18 (BioGRID) [PMID 34079125]; KRT8 (BioGRID) [PMID 34079125]; LNX1 (BioGRID) [PMID 22889411]; LNX2 (BioGRID) [PMID 22889411]; LURAP1 (BioGRID) [PMID 33961781]; MUSK (BioGRID) [PMID 17576800]; NIN (BioGRID) [PMID 28718761]; OFD1 (IntAct/BioGRID) [PMID 26638075].
PDZRN3 interacts with OIP5 (IntAct/BioGRID) [PMID 26186194, 28514442, 33961781]; PCM1 (BioGRID) [PMID 34079125]; POTEB3 (IntAct/BioGRID) [PMID 28514442]; PPCS (BioGRID) [PMID 33961781]; RBM12B (BioGRID) [PMID 33961781]; RET (BioGRID) [PMID 34079125]; RPS6KA1 (BioGRID) [PMID 30726710]; SDHA (IntAct/BioGRID) [PMID 28514442, 33961781]; SLC5A8 (BioGRID) [PMID 31098988]; SLFN11 (BioGRID) [PMID 33536335]; SMAD3 (BIND) [PMID 15231748]; STX11 (IntAct/BioGRID) [PMID 28514442, 33961781]; TAF1 (BioGRID) [PMID 31753913]; TBX20 (BioGRID) [PMID 35348274]; TRIM52 (BioGRID) [PMID 33961781]; UBE2D2 (BioGRID) [PMID 17576800]; ZNF785 (IntAct/BioGRID) [PMID 28514442, 33961781].